Gene list: individuals
Species: Homo sapiens
Database: Harmonizome dataset GeneRIF Biological Term Annotations
Set type: biological term
Association: gene-biological term associations from literature-supported statements describing functions of genes
Measurement: association by literature curation

Genes (1488):
PPARG, SLC6A4, SOD3, WFS1, TFPI, HRH2, TLR1, B3GAT1, CTSK, GDF15, TLR7, S100A8, NRG3, RAD50, ATP1A2, GNAS, ERCC5, ADH5, TNFRSF11B, PROCR, GNB4, EFTUD2, GSTM1, HLA-DQB1, GSTT1,
DDX39B, HBA2, BRCA2, TREM1, PTPN11, SART1, KLRC2, RTN4R, BMP2, UGT1A1, SLC22A4, KEL, EWSR1, NEWENTRY, HORMAD2, ECM1, KIR3DP1, SOCS2, CX3CR1, LRIG2, PTEN, SH2B3, SLC6A19, KRTAP1-3, BARD1,
TPH1, MYB, IL6ST, MDK, APOA1, H2AX, KIR3DL2, TOP3A, IDH1, DPP4, CREB3L3, NLRP7, PDGFRB, BMAL1, ALDH1B1, HNF4A, GPR78, DKC1, KLK3, MIR16-1, CCR4, PAH, MECP2, TLR10, SLC25A13,
SNAI2, CD209, HP, CXCR6, CXCR4, BRCA1, LEPQTL1, NGF, ENGASE, ERAP1, RNASET2, SLC22A1, LCN2, SIRT1, MEG3, TNNT3, TPMT, MUTYH, ALOX5, FLNB, CACNA1C, CACNA1S, CYP1A2, TWIST1, NKX2-5,
CD163, CTLA4, IRF1, COL4A3, CASR, P2RY12, SYN2, DTNBP1, FCGR3A, HCAR2, KRAS, APBA2, CD86, CUBN, VIM, HAMP, DARS2, GAD2, ID4, NKX2-1, PNKP, NIPAL4, MLANA, PROS1, MIR130B,
IL31, TNF, CRKL, NR1I2, COL18A1, PTGIR, RBM8A, REL, ZNF804A, ZNF469, MIR378A, HSD11B1, CYP4F2, TPH2, APP, HRAS, ACP5, COL3A1, MYO9B, ANXA6, OPRD1, GAD1, MIR126, DEFB1, CXCL12,
CXCR2, AR, GPR180, STAT5B, MAPT, IL4R, PKP2, TREX1, CRABP2, AHSP, LPAR6, SCN11A, GSN, CAVIN3, SOD2, FOLR1, CLPTM1L, MMP20, MYOD1, PITX2, NCR3, DNMT3B, PDE4D, F11, NLRP3,
SERPINA1, ATRX, KCNS1, BCHE, CD24, TGFB1, AMY1A, APOC3, HTR5A, KCNJ3, H3-4, JAG1, FGFR3, TRA, F8, ABCC1, F7, PET100, HTR2A, SLAMF1, NGB, UNC93B1, MMP3, SUMO3, SOD1,
HLA-DPB1, GJB2, IL16, GAA, MT-ND1, MPO, SMN2, MPV17, AFF3, MT-TS1, UMOD, FHIT, SLC26A4, ABCA1, DYSF, STAT3, CD226, BGLAP, ANK3, MNX1, FBN1, SYN3, NPC1, DHX9, NR3C2,
ATXN2, CTSC, GAL, AKT1, OXT, BCO1, PPARA, ITPA, TLR9, CHIT1, DPY19L2, GLC1C, BPNT2, IL5, PNPLA3, CST6, IRS1, CNR2, PDCD1, TOMM40, OPRM1, RAI1, GJB6, GATA3, CHN1,
TET2, COL7A1, H19, IL11, NPFFR2, SRY, NRP2, CCND1, SLC5A5, TGFBR2, CD44, CD36, B3GALNT1, NOTCH2, PRKN, GJB1, CYP2A13, DRD4, CASP8, WASHC5, NOTCH3, SPTBN2, MSLN, ADGRG1, MUC2,
APOBEC3B, CHRM2, SLC1A1, CRYAB, G6PC2, PDX1, SLC15A4, HTR1B, MIR146A, ADAMTS13, GH1, TP53, ACTN3, IL1RN, TP63, CRYAA, LAMA3, VEGFA, ALOX5AP, JPH3, LTA, PLCG2, AHR, SPAST, VKORC1,
XPA, GTF2H5, COL11A1, IMPDH2, CRHBP, SERPINA3, PYY, CDT1, PTGS1, PRNP, CCL4, ADD1, G6PC1, STAT1, APOL1, PAX8, IRAK1, HLA-E, NQO1, CYP2C19, DEFA1, AGER, ACD, S100B, INTS6,
PRPH2, FADS2, CYP2A, CXCL5, SERPINA12, FABP6, RAB3A, TPO, C9orf72, DRD3, BDNF, PAX1, TJP2, FGFR1, CYP4A11, ZNF408, FERMT1, SYNGR1, GIP, LAPTM4B, BLM, NRAS, GREM1, TNNI3, GATA6,
EDA, BLK, OPHN1, HSPD1, DCTN4, ORC1, KIR2DS4, MIR9-2, ELAC2, SP3, RPS20, ARG1, OGG1, TRIM28, PGD, GRIA2, FADS1, WNT16, TBC1D4, LIPG, OPN1SW, APOB, NPY, CPLANE1, SELP,
GPD1, TERT, ADAM28, BACE1, PEBP1, RBP3, IL23R, GLA, ENAM, EDNRA, GRK2, HMGA2, CETP, NOD2, GPX1, TUBA1A, GBGT1, TLR5, IL2, PTX3, LDLRAP1, KIR2DS1, IL17A, PMS2, GRM5,
RET, C5AR2, PPP1R1B, KRT3, VSNL1, UGT1A9, MTHFR, DKK1, IREB2, IL13, KCNH2, PDP1, XPC, CHRNB3, HNF1A, CMKLR1, GCG, FSHMD1A, KIR2DS5, MMP1, TTR, SMARCA2, LIPE, IFNL2, HBA1,
PER3, AURKA, MMACHC, PAX4, FH, KCTD2, ARF6, HLA-B, PRTN3, SAMHD1, KBTBD3, KIR2DL3, HSPA1L, RBM20, NOS1, NF2, LPA, LGI1, DHCR24, SPP1, IGH, FMN1, TAX1BP1, HMGCR, NAT2,
ALPK1, KIT, TRPV2, CELSR1, SREBF2, LIG1, FLG, OSBPL10, TCF7L2, CASP14, PAX2, STEAP1, SCARB1, MT-TV, ITLN1, EFHC1, CD14, INF2, PER2, LMNA, GRXCR2, RHD, ROR2, FMR1, KCNJ11,
TSC2, ADRB2, ADRB3, HK1, CYP2D6, KIR3DS1, MYH7, NDUFB11, MMP2, ITGA2, DAZL, C4B, CRELD1, KCNE1, CDH1, KDR, ALDH7A1, TIRAP, TNFRSF1B, GCHFR, COQ8B, CD46, MYOC, SORCS1, ORM1,
AOC1, EDAR, CD38, CRY2, ATXN7, BRAF, IL10RB, CD4, MIR145, NSUN2, BTN2A1, LCAT, VWF, SLC16A11, MIR107, RAF1, TSHR, PALB2, IL1A, MLC1, GCLC, IL1B, CDKAL1, PCSK9, EPO,
ABCA4, GATAD2B, MET, TNPO3, MEP1A, FABP2, RNF2, TNFRSF1A, KRT12, BMP4, IHH, PNPLA1, HMGB1, DSPP, FCGR2A, LCT, ATG16L1, DSG1, NPC1L1, ITGA2B, CYP21A2, ADGRG7, FLRT2, ESR1, JAK2,
ORC4, CLU, REEP1, MICA, CHRM1, PHGDH, NPSR1, ABCA12, FABP4, SFTPD, NPHP4, KRTAP1-4, CGA, LACRT, IL7, CERT1, THBS1, GIPR, GSTP1, SHANK3, SOCS1, GHR, ENPP1, OPRK1, VPREB1,
ECE1, S100A9, AVPR1A, TAS2R16, PPARD, NME8, POLR1C, ALX4, TFR2, CAPN10, STOML2, CDH23, CEP83, TLR8, AGT, F2RL1, KIR2DL4, GSK3B, TLR4, ATP7B, GHRHR, WNT3, NF1, PRKCA, EEF1A2,
ATM, IL12RB2, ADRB1, PCSK2, CPNE1, CRTAP, SNRNP200, PINK1, FPR1, HNRNPK, WNT5A, NUP214, ABCC6, KITLG, CFI, MIR142, A4GALT, INSIG2, KCNV2, PTH, MMP8, RPL22, IL6R, MUC5B, PON3,
GJA1, HOXA1, TBX21, GNAI2, CD34, SLC18A3, GRIN3A, PNMT, CD28, CHRNA5, MAP2K2, OPN4, DYNC1H1, NR4A2, KIR3DL1, P3H1, IL10RA, ANKK1, CYP2B6, GSS, ZIC4, FKBP4, KYAT1, CBS, TGM6,
DDAH1, NPRL3, LEF1, EGFR, AS3MT, BRIP1, APOA5, MIR137, IL7R, PTCHD1, CSF3R, CLEC4M, ACE, KRIT1, YY1, SLC17A5, NACA, TALDO1, SERPING1, TRAPPC2, PRND, MAP2K1, ACP1, SMAD4, RGS4,
ACADS, KCNE3, GOLM1, SLIT2, VCP, GCLM, HFE, RARB, IFNL3, APEX1, MMAB, C3, IRF6, ITGB1BP2, SLCO1B1, TNFSF13B, HSPA1B, FRA2A, MDM2, PSCA, CXCL8, HLA-DRB3, G6PD, ADORA1, GHRL,
KSR2, STMN1, GP1BB, SIL1, CYBA, MSTN, GHSR, LPL, G6PC3, TFRC, GRIN2B, HAVCR1, TNFSF11, TTLL5, SELENOP, PLD2, ASGR1, DMPK, MIR541, ACSS2, KLRF1, CD59, CASP3, IL23A, SPTAN1,
ATP2A2, TRPM6, CIRBP, HLA-DRB5, NAMPT, CP, LIPC, TUBA3C, MGAT5, STK25, IRS3P, APBB2, CD1D, NR2F2, FUT1, SAG, CYP4V2, IFNGR2, KIR2DL2, PTGS2, ADIPOQ, HTRA2, MSH6, ZIC1, RXRA,
KANSL1, IGFBP1, IGF2, MMP13, TSC1, SOCS3, CXCR5, RAD51D, STK11, SERPINE1, XPNPEP3, DAOA, FMO3, RUNX3, NEFH, DPYD, APOC1, ABCG8, KRT1, RYR2, MIR132, RAB27A, PRKAR1A, JUN, VDR,
CSTA, IL36R, GATA4, ABCA3, PON1, PRSS1, CYP17A1, NAT1, HLA-A, MTNR1B, CRYGD, GJB4, PIK3R1, RELA, NTRK2, ZHX2, EXT2, CRP, PGR, CD72, GRM3, MIR155, PRODH, SHANK2, LRP6,
SLC11A1, HRH4, CNBP, MICB, CXCL10, FTO, IRF5, RANBP2, GLRB, PTPRC, NPR1, IL12RB1, CFTR, SH3GLB2, ABL1, REG1A, COL1A2, PITX1, HIF1A, CYP3A5, ALB, RPGR, CD1E, CTSS, ROS1,
ARHGDIA, RETN, KRT18, LRP5, MACC1, AGTR1, BCL10, TTN, OPTN, TNXB, FXN, IDH2, ANXA1, ALDH1A3, CCDC88C, SCN5A, VARS2, FAM167A, MSX1, BMP7, CD63, HCN4, CAMK2G, UGT2B7, CACNA1A,
CTNNB1, CACNA2D3, MKKS, FOXP3, CTNS, TP73, PIWIL3, MCHR1, SPTB, NPPA, MYO15A, NR5A1, MMP25, AK2, SLC34A3, TMC1, IFNA1, TARDBP, FCGR3B, PKD1, HCRT, TLR3, HMOX1, CFH, AICDA,
IRS2, CEBPA, LOXL1, PRL, FCN2, MEFV, CRB1, CYP1A1, PTPN22, EDARADD, SLC52A3, FSHR, SPEG, MERTK, HSPA1A, HPGD, ADAM10, TRB, MMP9, SPACA3, DOK7, CD207, CSF2, ADAM33, POLG,
MANBA, LEP, SGK1, OTX2, ALPL, BDKRB2, PMEL, DLG3, DEFA3, POLR1D, MOG, RYR1, SKI, ERCC1, CLCN1, WDR62, GJA4, XRCC3, MMP14, SEPTIN9, HTR1A, KLRK1, EPHX1, USH2A, SLC6A3,
HLCS, IFI30, SIX6, CCL2, GFPT1, ATF2, CCR3, SH2D1A, OXTR, IDS, SPTBN5, SLC2A9, MX1, DNAAF5, SF3B1, ERCC3, CHST3, APOM, NCEH1, MYH9, NRG1, TYR, KRTAP1-1, VCAM1, DCT,
DLK1, ZNF350, MTOR, AQP7, SOX2, GBA1, MLH1, MTR, DNAAF3, DRD2, FUT2, CCL17, LILRB4, GRN, RUNX1, CXCR3, SMIM1, F5, CYP2C9, KIR2DL5A, LEPR, CALCA, MT-TL1, CHEK2, ILF3,
CNR1, EZH2, SNCA, HLA-DQA1, HES1, TRPM8, FASN, TGM5, ASPM, PLAGL1, KIR3DL3, MLXIPL, OLR1, CD68, KLK4, SH3BP2, TJP1, PTPN1, IGF2R, CFHR5, ZEB1, CARD8, COL1A1, ZIC2, SH2B1,
DISC1, APCS, CCL27, RUNX2, THBD, TMEM237, AXIN2, TSPY1, ABO, SCD, MYBPC3, UCP3, PADI4, SCN4A, IGF1R, PRKAG2, SLC9A9, MYO7A, SERPINA5, DEFB4A, ROGDI, ANXA2, FAS, CYP2S1, FASLG,
TAP2, STXBP5, FOXC1, ZNF410, MUC1, ERVW-1, SHH, CX3CL1, LDLR, KIR2DS3, UGT1A, FTH1, CD55, SORT1, NFKB1, ACADM, HMBS, PDS5B, BBS2, TLR2, BAAT, FTL, GGT1, NPC2, TPI1,
TOLLIP, COL2A1, STXBP1, SHMT1, IGF1, BAX, GUCY2D, HRH1, LRRK2, OSBPL11, IL1RAPL1, ITGB3, RNF7, MMP7, CCL4L2, KRTAP1-5, GNAS-AS1, GPT, PTPA, AHSG, GTPBP3, SYP, NCAM1, ESR2, MMP12,
HTRA1, SLC13A5, CEBPG, HGF, MTRR, AIMP1, UCP2, MED4, GJC2, CIDEA, HLA-G, NPPB, CD274, NR3C1, FKBP5, CR1, GLI3, MC1R, ABCC2, FNDC5, BAP1, MIR129-2, PITX3, WNT10A, TPRN,
CDKN2B, PAX9, CYB5A, LBP, FLT1, PRSS8, PUF60, ADIPOR1, BCL2L11, B2M, SETBP1, RAB7A, FFAR4, SCA20, SEMA3F, CES2, ERCC4, PNPLA2, MIR223, TMED10, NOX1, AHI1, MYCL, SLC24A5, NCR1,
MIR494, KRT14, DHCR7, AKT3, NPHP1, FGF2, GRIK3, RAB4A, MPL, CCL3L1, F3, XRCC5, FAT4, ACTG1, AMPD1, COL11A2, F13A1, CYP2C8, MUC7, ADAR, GMPPB, TAP1, ADH1C, WDR36, GSTO1,
SFMBT1, CYLD, RGS2, MBL2, AQP2, CLOCK, POR, CAT, FGF3, IL4, PLA2G2A, DDAH2, AIRE, GP6, WWC1, PLEKHA1, NFKB2, SCNN1B, TFF2, AURKC, APOBEC3G, EP300, RCAN1, ST8SIA4, F12,
XRCC1, RNU4ATAC, P2RY1, PGF, KAT6B, ACO1, KRT8, GNPTAB, ELN, SCT, FRZB, FBLN1, FGF23, SLC30A8, CCL3, GLI2, ABCB1, DYNC2H1, CYP11B2, TFG, SELE, ARMS2, CCR2, CES1, GRM1,
INS, FSCN2, CASP6, MBP, CRB2, NOS3, KLF1, AGTR2, DSC2, CYP1B1, ITGAM, MGMT, SLC26A1, IL10, FOXA2, KISS1, IL15, MC4R, MUC16, APOE, RTTN, SP1, AP3B1, MKI67, ENG,
SMCHD1, MS4A1, IRGM, CLN3, IL33, AQP4, MSR1, IL9, CYP2A6, EN2, LIPH, LDHA, SMARCB1, SDK1, COL4A5, MYO6, WNK1, SHOX, C4A, PIK3CA, CDKN2A, ESRRB, ORM2, MAMLD1, SCRIB,
CDKN1B, RAB5A, RHOB, UGT1A7, GADD45A, PGC, CCL28, KCNK2, BIRC5, MIR196A2, SACK1H, FAAH, STAT5A, CHD7, DBH, SMN1, SLC40A1, TCOF1, MAOA, UPK3A, DAO, KIR2DL5B, NCS1, CHRNA3, VPS13C,
PLAU, DBP, STX1A, FCGR2B, SFTPC, DHFR, FHL1, PEPD, IL6, PROC, NOS2, COMT, CHRNA7, UGT2B10, ATP6V0A2, RAD51, NIPBL, IL12B, TGFB2, RLBP1, H6PD, FZD6, ERCC2, NUCB2, SRRM4,
KMT2A, SLC2A1, FCGR2C, TNIP1, RPE65, ADRA2C, CCKBR, HLA-C, SIM2, ABCE1, CLSPN, GSTO2, HSPA5, DUSP1, CYP2E1, ARID2, RAPGEF1, TIMP1, CYSLTR2, BCL2, MASP2, GSTM3, KLLN, PAX6, JAK3,
FCRL3, PLAT, ROBO3, FECH, KIR2DS2, TLR6, F2, HOXD13, TACR1, STX2, ICAM1, ABCG2, KRT6A, PARP1, TNFRSF11A, SCN2A, FGB, CERS2, CLDN14, PON2, MAT2A, ACTA1, CST3, SPINK1, CD33,
CHI3L1, INHBB, FGF21, ALOX12B, VHL, GCH1, RNASEL, EVC, ENO2, CCL5, NRXN1, CNTNAP2, SLC14A1, GGCX, NRP1, ADAM29, KCNA3, CD40LG, KRT17, NCOR2, LAMA1, CCR8, ST6GALNAC5, HLA-DRB1, IL18,
CRHR1, CDH13, DUSP6, PLEKHG4, CLEC16A, HBB, RHAG, RELN, GTF2I, NFKBIA, HMGA1, TNFRSF13B, NPHS2, IGFBP3, SAA1, SLC1A3, TSPAN12, ANG, CCR5, PEA15, SDHB, NR4A3, SERINC2, USP26, SIM1,
ARX, ATP5PD, CYP24A1, RBP4, DLX1, TRPV3, LRP8, CYP11B1, TH, SELL, SHBG, TMIE, CTSW, CCL11, CYP46A1, HSPA4, TDG, GCK, MIR499A, GRM6, GPR15, ABCB6, COL4A4, AMPD3, IFNG,
MC3R, EDN1, NFATC2, MSH2, IMPDH1, CREB1, DKK4, CD40, GSTM2, BRMS1, PRKAB1, TNFAIP3, PPP1R3B, PER1, ADA, SCN9A, IKBKG, NEUROD2, MIR21, NOS1AP, GRIA3, MYP13, ASMT, TACSTD2, TRPC6,
EYA1, CCR7, STAT4, IL36RN, GCKR, RMI1, GRHL2, HTT, CD48, ADH1B, MYC, LRP2, DCC, TYMS, CAMP, PPP1R3A, SECISBP2, TCF4, CHRNA4, CYP3A4, ADORA3, CYP2W1, WWOX, AIP, IL21,
PLCE1, GSTA4, MIR122, KCNQ1, NFE2L2, CACNA1H, PKLR, AMELX, FABP5, CERS6, KIF11, ALDH2, FANCB
